GO term: positive regulation of adipose tissue development
Species: Homo sapiens
Database: Gene Ontology annotations
Description: Any process that activates or increases the frequency, rate or extent of adipose tissue development.
Identifier: GO:1904179
Synonyms: up regulation of adipose tissue development; up-regulation of adipose tissue development; upregulation of adipose tissue development
Parent terms: is a positive regulation of developmental process; is a positive regulation of multicellular organismal process; is a regulation of adipose tissue development
Regulates: positively regulates adipose tissue development
Aspect: biological process
Evidence codes: IDA direct assay; IEA electronic annotation; IMP mutant phenotype; ISS sequence or structural similarity; NAS non-traceable author statement

Genes annotated directly (14):
- NCOA1 (nuclear receptor coactivator 1): involved in, NAS PMID:16373399
- SIRT1 (sirtuin 1): involved in, ISS; IEA
- SORL1 (sortilin related receptor 1): involved in, IDA PMID:27322061; IEA
- GHRL (ghrelin and obestatin prepropeptide): involved in, IEA
- TRPM4 (transient receptor potential cation channel subfamily M member 4): involved in, ISS
- PRKAA1 (protein kinase AMP-activated catalytic subunit alpha 1): involved in, ISS; IEA
- NCOA2 (nuclear receptor coactivator 2): involved in, NAS PMID:16373399
- CCDC18 (coiled-coil domain containing 18): involved in, ISS
- SH3PXD2B (SH3 and PX domains 2B): involved in, IEA
- PPARG (peroxisome proliferator activated receptor gamma): involved in, NAS PMID:16373399
- LPL (lipoprotein lipase): involved in, IMP PMID:31769250
- NSRP1 (nuclear speckle splicing regulatory protein 1): involved in, ISS
- NR1H4 (nuclear receptor subfamily 1 group H member 4): involved in, IEA
- SACK1A (scaffolding CK1 anchoring protein A): involved in, ISS; IEA

Complexes and other annotated entities (2):
- PPARgamma-NCOA1 activated nuclear receptor complex: involved in, NAS PMID:16373399
- PPARgamma-NCOA2 activated nuclear receptor complex: involved in, NAS PMID:16373399
